Phenotype: thyroid cartilage hypoplasia
Species: Mus musculus
Database: Mouse Genome Informatics, Mammalian Phenotype annotations of single-gene genotypes
Description: decrease in the number of normal cells in normal arrangement in the thyroid cartilage, typically resulting in decreased size
Identifier: MP:0030869
Synonyms: hypoplastic thyroid cartilage
Parent terms: is a small thyroid cartilage

Genes whose perturbation gives this phenotype (1):
- Chrd (chordin): Chrd<tm1Emdr>/Chrd<tm1Emdr> PMID:12810603
